Organism: Dictyostelium discoideum
Source: Gene Ontology annotations
Aspect: molecular function
Evidence codes: ISS sequence or structural similarity

Genes annotated directly (1):
- ppme1: enables, ISS

GO term: protein phosphatase 2A binding
Binding to protein phosphatase 2A.
Identifier: GO:0051721
Parent terms: is a protein phosphatase binding
